Organism: Drosophila melanogaster
Source: Alliance of Genome Resources disease annotations
Evidence codes: IEA electronic annotation

Associated genes (1):
- mre11 (meiotic recombination 11): implicated via orthology, IEA based on MRE11 (Hsa) | implicated, CEA (P{GD4185}unspecified) PMID:37476399

Disease: ataxia-telangiectasia-like disorder 1
An autosomal recessive cerebellar ataxia that is characterized clinically by progressive cerebellar degeneration resulting in ataxia and oculomotor apraxia and that has material basis in homozygous or compound heterozygous mutation in the MRE11A gene (MRE11) on chromosome 11q21.
Identifier: DOID:0081384
Synonyms: ATLD1; MRE11-RELATED CONDITION
Parent terms: is a Ataxia Telangiectasia Like Disorder
